Organism: Homo sapiens
Source: miEAA, NPInter mature

microRNAs (1):
hsa-miR-100-5p

microRNA set: SLC17A8
